# 3a,6b,7a,12a-Tetrahydroxy-5b-cholanoic acid

Organism: Homo sapiens
Source: Harmonizome dataset HMDB Metabolites of Enzymes
Set type: metabolite
Association: protein-metabolite associations by manual literature curation
Measurement: association by literature curation

Genes (9):
ABCB11, ABCC3, FABP6, SLC10A1, SLC10A2, SLCO1A2, SLCO1B1, SLCO1B3, SLCO4A1

Link: http://www.hmdb.ca/metabolites/HMDB00399
